# NFYA (nuclear transcription factor Y subunit alpha) (part 4 of 4)

Organism: Homo sapiens
Source: TFLink, small- and large-scale evidence

Targets, continued:
AXL CXCL14 RINT1 PDIA6 ATF6 CLIC4 NDST2 NAPG SLC24A4 MRPL41 UBE2V2 WDR62 RBM15 IGDCC3 SIK2 ZNF350 CYP2D6 TMEM164 HSD17B7 RTN4R CAMK2G IER2 HMCN2 ZNF568 PELI2
FGF18 DGAT1 CNBD2 UMODL1 GTSF1 EIF4E1B TEX48 CFAP210 CTSL DIS3L2 RPL35 LARS2 NES RFX1 KLHL8 CIB3 SERPINB5 ANP32B MRTFA MRPS21 DGUOK TNRC6C UCKL1 PAOX EIPR1
NAA50 ARPC1A OSCAR FTHL17 REXO5 TAF8 OCC1 CRIPTO SLC6A16 BICRAL KIF25 EPB41 MSL1 FSIP1 PLPP2 TGFA RIPK2 SNRNP27 ERCC4 ZDHHC11B ABCB10 IQCN PSMF1 SCN4A APOE
GPR162 ANTXR2 ASTN1 NXPH2 NME9 MAP2K2 SPRED1 RBBP8 MRPL4 PON3 ZNF713 VEGFB SRGAP2 ZNF418 GOLM1 HPRT1 N4BP2L2 MORN2 ACVR2A ZNF221 FCN1 PTRH2 ECT2L BLOC1S5-TXNDC5 SLC4A7
NME7 ZFP2 EFL1 GNAS PRDX1 KCNN2 ISLR HIRA WEE1 PIGN POLR1C NTN5 METTL16 PLA2G3 COPS2 NRSN2 GATD3B ATOSA VWA7 UBXN1 TTBK2 LVRN UBN1 CFAP97 GEMIN5
SEPTIN3 GABRA4 PUM3 NPHP1 SLC37A1 LAT SP2 COCH GATA3 PGAP2 TGFB3 ACP6 CHI3L1 LENG1 PSD3 MAPK1 TMEM116 SNRNP200 DCAF7 RASSF5 MASP1 WDR4 B3GALT4 YBX3 NR5A1
ZNF285 ADRB1 PROKR1 EAPP CRYBB2 CSNK1E ESRP1 MS4A7 ALDH5A1 CALCOCO2 HIF1AN DMAC2 WDR53 MTF2 ECHDC3 MPPED2 ZNF615 OPN5 NPR3 EFNA4 PCDH18 DSG2 MAP9 GPR37L1 ZBTB8A
NANS RAPSN DEFB121 KMT2B ROR1 GNG10 TICAM2 TALDO1 CERT1 KRTAP16-1 ETS2 PPARD HIC1 PGBD5 WASF2 TMEM141 ORC5 ARHGAP26 ZNF286A AP3D1 KLC2 RRBP1 CDC73 CERS2 IGF2BP3
BLOC1S6 TOMM6 ADK EML5 IFT52 TRPV1 AMMECR1 SMARCAL1 PODN TAF1C TBATA GCLC PRKAG2 AGPAT5 ADIPOR2 KIFAP3 EIF2AK2 MPHOSPH9 NETO2 TEX22 SLC22A15 COL27A1 ZNF589 FTL SLC6A20
PPIL2 PCSK5 ABCB6 SORL1 ZNF511-PRAP1 TAMALIN ARHGEF17 SEC22C RTL10 GALP PARP14 GDF9 DESI2 MIA3 IGFN1 PRKN C3orf49 ZFP91-CNTF CABP4 CLN8 NLGN4Y PTPN2 TENM4 HGD PXMP4
ASB1 HNRNPH2 SPNS2 HS1BP3 RDH13 KIFBP PSMD1 TMTC3 SRSF11 PCSK6 SPOP SLC6A17 HOXB2 TOLLIP DNAJB12 TUBE1 PLEKHA7 C9orf40 GATAD2A KLHL12 VEGFA AGBL4 SREK1 ZNF180 TJAP1
CORO7 URGCP-MRPS24 HNRNPA1 RPL30 MAGI3 HERC3 CIP2A MOG TMED2 ACBD5 HSDL1 RSPH4A RPAIN IK IRF4 ACSL5 ESS2 STK35 RSPO2 MTSS2 PGBD3 AUTS2 PIGC KCNH3 NR2C2
ZNF672 EPHX1 DLGAP3 FBXO30 ZNF571 TREX2 TBX4 MMP24OS ZSCAN23 VHL HLA-C C17orf58 DCUN1D4 RPL36AL BAIAP2 FERMT2 TJP1 CCDC43 TMEM63B SLCO4A1 SH3BGRL3 CSRP2 MAP7 MBD6 CLDN15
D2HGDH ZEB2 SLC3A2 DNAH11 PSMD3 PGRMC1 ACCSL KDM3B TPSB2 CCDC87 KLK2 VANGL2 POMT2 GANAB SPIN4 TNN CCDC150 NAGK POLR3A MUC5B CLDN7 TIMCC MED6 ALG1 EHMT1
KRTAP12-2 KASH5 PPP1R12B SLC60A2 RNF144B HCK MAP3K9 GRAMD1C TOGARAM1 SARAF MCF2 STRAP JPH4 UNK GSTA4 TFAP2A RPL14 TBCC TMEM14B SEMA4D PDE8A CD180 INTS5 ANKRD18B PEX12
DRC12 FBXO10 STK39 ODAD4 NRIP1 CELA2A KCNJ4 B3GAT1 CUL4A ANKRA2 ACIN1 C5orf52 SMCR8 APBA3 COMMD8 ATP5F1C RHOBTB2 ATP6V0C NOTUM SUMO2 AFG3L2 PRKD2 TBC1D22A PRELID3A ADGRB2
COQ2 MARCHF2 DLST FADS2 UNC13D TMEM106A ZSCAN12 KRT85 ACKR1 ZNF41 GEN1 AKAP3 TMC8 MDFI UAP1 SRMS PRR18 CHMP6 KRABD3 SLC39A14 CEBPD CMPK1 LZTS2 GLUD2 FOLH1
BIN1 DHX30 TRMT2A MIB2 RAF1 GRPEL1 PDE4A SLC7A8 GPATCH2 TBC1D10B RAPGEF2 UBALD2 ARPIN DNAH7 RRN3 DYRK2 REV3L VAMP4 THNSL1 PLIN4 CHIC1 NELFB MAPK9 ODAD1 ADAP1
CCNK TRGV4 CATSPERQ MRO VPS28 CFAP221 NR1D2 PRPF38A EDN2 MFHAS1 ITM2B TRPS1 SERPINB9 SYNC ORC2 ITGBL1 SELENOP PRMT8 MRPL32 SETD1B BFAR KCNN3 MAPRE3 GNB2 TSPYL1
ISL2 SPSB2 PTPRK DNAH6 E2F8 KHDC4 PRR23A SMARCD1 JOSD1 NKPD1 SLC2A4 CARD14 HMGB3 MYH11 SPAG4 CYB5D1 PABIR2 PSTPIP1 TRMT11 TEX19 RTN4RL1 COL20A1 SNX16 CCSAP MLC1
INTS9 SAFB BHLHA15 COL4A2 PABPN1 RBM14 UBA5 HGF GLMN RAP2A CCN3 DRC10 C4orf50 KCNA7 COLQ LILRB2 BARHL2 WWTR1 TMEM11 DHRS13 CCDC42 MARK4 SCNN1B TRIM25 TM9SF3
KEAP1 SARNP KRT3 POU3F2 F2 CHGB KLRG2 APCDD1 WDR11 PDE3B WSCD1 SLN ELOC LRRC71 HSPA4 PCK2 CHURC1-FNTB NABP1 TOMM5 SEMA7A TIMP1 DAAM2 CDCP1 CDC6 MGAT5B
FADD EMILIN2 ALDH1B1 LBH WHR1 REPIN1 LYRM4 SMCO4 XPOT MAGI1 KRT72 GPATCH1 ZDHHC1 ATP2B3 FBLIM1 IGSF3 TSHZ3 PCSK7 EEIG2 ADPRHL1 CEP76 SLC50A1 SLC52A3 IZUMO2 CLDN8
GPSM3 XPO1 PFDN2 SLC25A2 TECPR2 NSMCE3 MRI1 RHBDF1 SARDH AARSD1 CHM CPAP SAXO1 NECTIN2 PRDM14 ALG8 ANKRD42 HHAT SHISA3 GDA LAP3 GREM2 TMEM209 ARHGEF37 CCDC117
AP5B1 HECW1 TTYH2 BAD MRPL45 NUP85 CRELD2 LUC7L2 POC1A GTF2F1 KIF17 ABHD11 SCPEP1 SERGEF DOK2 NSUN4 C3orf38 SETD3 NRL MKRN3 UBN2 JADE1 SYP APOA5 CILP2
ARID4B CLDN6 CENPU ANAPC15 ARMC12 GDF5 ZYX F2R NBN TTC33 AIRIM ZBED3 ESYT3 ZKSCAN2 NFATC1 TSN CWF19L2 HSF2 CYC1 CCDC34 MSANTD4 SMURF2 ZNF678 UAP1L1 SLC7A4
YTHDC1 NUDT7 TRIR PPP1R15B SPATA19 ACTR2 PRIM2 UBE2G1 FOXJ3 CCDC9B STYXL1 TSTD2 ZNF703 PTRH1 SP8 GALNT12 DAO PDGFD TATDN3 BPIFB3 PFN4 CA9 TCEA1 ZNF77 CMTR2
ATXN3 NECAP2 ARMH4 SUPT7L GPSM1 RECQL4 TMTC1 ZPR1 SEC22A ZNF524 SOX10 MESP1 GFPT2 TAGLN2 CHAF1B SHISA5 MKNK2 DBI CCDC24 BHLHE40 DOP1B SLC18A3 MCU ETV7 C20orf96
AGMAT CLUH RNF6 ZNF302 DMAP1 GLYR1 TIMM50 TMEM253 NOXO1 ASIC3 TMOD2 ZNF282 FLYWCH2 SS18L2 COA7 CDKL1 DNA2 FDX2 TRBV4-2 SURF1 CAMKV VMA22 PKNOX1 MRPL47 LGALS2
NEK11 MIDN COPB1 ACCS PPP2R2A STMN4 PIGV PTPRF ZNF316 GGH PDLIM3 PSME1 MRTO4 DEF8 C10orf55 CACNG7 TRMT44 FEM1A NEMP2 FGF22 EPHX3 GAS7 SFR1 PSAT1 ITCH
MS4A15 FKRP APOL3 PPID XXYLT1 RPLP1 SSR4 CACFD1 ZNF232 YIPF7 CACNG1 EPCAM ALDH1A2 C14orf180 AGPS TIPRL TSTD3P FRS2 SSBP1 PRSS21 WDR37 CRTC2 PERM1 ABCC11 QPCTL
SNX14 SDHAF4 ERO1A CHST10 RARA ARHGAP11B NINJ1 TOB2 STX11 NLRP14 SYNPO RFX5 TMTC2 TPM2 PNLDC1 C11orf68 GNAT1 ABHD13 C1R TMEM8B NDUFS5 PRR5L GHR SUV39H1 PSMD8
MRPS15 COMMD3-BMI1 DENND4C COBL SERPINB11 GALR1 ACP2 NOA1 SRGAP3 FNTA GIGYF1 EFCAB10 CFAP184 PPM1D GABRQ GSG1L B4GALNT3 SSTR3 ZAP70 GFRA1 TRAF1 KIF4A KIF2A PTPN18 RSBN1L
CCDC7 GMPR MFAP4 C1QA FAM149B1 XPO5 NDUFA7 CORO1C RALGDS INPP5K KRT8 LIMS2 NCKAP5L PFKFB2 EEF1D NEU1 ANO10 COQ10A CSF1 SFTA3 BTN3A1 TNFRSF4 VPS26A H2AC6 C11orf24
SCAPER AMN1 CAV2 ECHS1 DENND1A DUSP8 TMEM183A SMC5 SPOCK2 ANKH PDIA4 KCNB1 SMG8 CLIC6 OLFM1 ARMCX1 GIPC2 STAT3 SETD9 TNFRSF10A ANXA5 DPY19L2 TEKTIP1 RAB1B GFI1
NDUFB9 GDF1 ZNF625-ZNF20 NTAN1 ZXDC JAM3 PHF21B FAM107B RPL22 MIDEAS DBF4B PUS3 SEPTIN6 LRRC75A MCM2 SLC6A6 DHX36 FAM135B BTNL9 TMEM68 HIP1R AFAP1L1 MYO7B ZDBF2 VPS37D
BORCS5 DOK6 PARS2 CYB5A TEFM LDHA NOTCH3 ODR4 CNNM4 ATXN2 ASDURF PITHD1 TCEANC IL10RA ALOX12 MTRFR PIAS3 PPAN VASH1 WRAP73 HSPA5 CIT ATP5PB KCNK17 DLEU1
ADGRA3 SSC4D CFL2 THBS2 C2orf69 INO80D LRRC2 NTMT1 CROCC INTS14 SELENBP1 PCID2 ZC3H7A HIVEP3 LIMCH1 SMAGP CFAP206 PEX2 PPP1R8 KLHL21 HLA-DOB KANSL1L S1PR5 TMT1A HEYL
PPP2R3A ZMIZ1 CCDC14 TMEM215 SLC4A11 CNIH4 MYO1F LXN PPP4R1 UTP11 SMIM8 TMEM176B ARHGAP25 ANKRD31 STOM INSM1 CLPSL1 SH3BP1 NSMAF ANKRD34A MCCC2 COX7B2 ARHGAP4 PCBP4 FBXW8
IARS2 AQP6 SELENOI MYLK3 USP22 KRCC1 P3H2 BTG4 SLC25A5 GET4 ADGRE2 SLC35A2 PLCG2 LSP1 HSBP1L1 BACH2 FCGR2A CEP41 ZFYVE1 TET2 ELMOD2 IFT25 NOC2L EEF1AKMT4 ECH1
VDAC3 PSAP ARHGEF7 RFLNA TSNAX COL8A2 ANTKMT LRRIQ1 GNE DGKI PLCB1 UBFD1 ATL3 ZNF280D STAR GOSR2 MPC1 ZNF552 SPAG16 DPP4 NKIRAS2 DLGAP1 SYNPO2L OPCML TRPC4
NUDT4 IQSEC1 MGAT4C BRINP1 STXBP5 MEF2B CDYL2 COX6B2 SLC12A1 CRY1 ITPRID1 HMGCS1 MT-ND4L VPS9D1 DNAJB6 NCOA3 CFAP43 RMND5A ZNF695 ARMC9 TMEM97 SUCO INHBB PATJ ZNF43
GBF1 SIGLEC15 HARS2 PRLHR NEK1 CD99L2 PDIK1L CCBE1 MOCS3 DDO TMEM128 RAB11FIP1 CX3CR1 DCXR WDR74 EIF2B1 STOML2 BTN1A1 DRC4 SCAMP1 CORO1A SNAP23 IZUMO4 CAPSL LIFR
C1orf52 AQP10 HMBOX1 BGN TMEM229B KRT6A TSPAN33 ANKRD10 RPP40 ITPRIPL1 ZC3H3 DELE1 NAALADL1 RBM22 FCHSD2 TNNI3K MAP2K3 OPRK1 RPL41 ST20 LETMD1 CDH26 HLA-B SEPSECS GNLY
DDIAS CYP4V2 DLC1 FMNL1 ZMYND12 TTLL13 PMEL NTHL1 FAM217B NAMPT SASH1 GDF11 MYL6 CIBAR1 DNPH1 MTUS2 LILRB1 TMEM222 AGO3 C16orf54 GAS6 SPECC1L SDF2 USF2 LACTB
GRHL1 DDX27 DUSP6 PRR5-ARHGAP8 ANAPC1 RPS20 COPS5 GALNT16 SLC35C1 PRPF38B ZSCAN30 TNFRSF1B RASD1 ATPAF2 LGALSL ACTR3 RCAN2 TRAPPC2L LAD1 GRPR TPSG1 ZGRF1 GTF2A1 SRSF3 CDC42EP2
MDGA2 AKNAD1 WDR24 ZNF436 TIPE1 CX3CL1 DYNC2I1 CYP26C1 ST6GALNAC4 ZBTB8B HS2ST1 FAM133A NRN1 DNAJC25 ZNF449 PDE3A ARL6IP6 SFI1 CCNJL LMTK2 DNAJA1 SHISA9 LRRC37B FHIT SUMO3
KLHDC10 SNX1 LGALS3 IFI30 RBM4 ZFC3H1 LGR4 RAMP1 HP1BP3 RYR1 EFCAB7 MFGE8 SLC25A19 ARSJ ACAD10 MIGA1 TNNC2 IGLV3-21 MRGPRF ZNF429 DEPDC4 CCNE1 ALDH6A1 BRD7 OSBPL11
LAMTOR4 RBM7 EDA KCNJ5 LFNG THRB RASGRP3 TMEM126B DENND4B PRCC MAL PROSER3 BKGD ACAA1 ARHGEF9 KRT15 ZWILCH CA2 C11orf42 DOK7 SPHK1 COG8 CSKMT CCDC83 TANC1
ZNRD2 RAPGEF3 MGME1 PTPN6 TMEM120A HTATIP2 TSLIG3A TNFAIP6 EP400P1 CD200 NUP37 MXI1 RPL38 MYLK ARGLU1 RHCG SLC35E2B ROMO1 ULK2 ATXN7L1 RPL13 MSI1 ABCC3 AVPI1 ARCN1
PRIMPOL CDH23 KCNK16 METTL4 FRAT1 RND2 TMEM144 RPL13A PRR7 RPL23A ATOX1 PRAF2 ZSWIM7 AGO2 ZNF235 SNU13 STAG3 HAUS2 NEFL RUVBL1 ZNF668 SLC35E2A TUBA1A TMSB15B SLC43A3
CTSO PPP6C GGN IP6K2 HFE TAF1A VPS36 ITPR3 NPNT ACOT7 TDRD10 HCFC1 TCP11L1 SLC66A1LP REST RNF220 SEMA3F CPE SVBP PACSIN3 GMDS POLM NAALAD2 ZNHIT1 DDX4
MAPRE1 GOLPH3 HEXIM2 ZNF253 TOMM40L DNAJB9 TMEM135 OBSL1 HDHD5 TRAM1 ITPRID2 RPS13 NDUFAB1 SLC1A4 RBFOX3 CARINH EPHB6 TMEM9 NDUFS4 PTCH2 ZGPAT RASL12 GAK BYSL TDRKH
GGPS1 C9orf152 ZSCAN20 SWSAP1 EEF1AKMT4-ECE2 UTP18 CD55 CEP55 TRMT13 RIC1 COX4I1 ZNF407 CMTM7 NUP62 ZC3H8 EME2 CD81 ZFP1 AMIGO2 EXOC3L1 MLH3 SLC35B2 KRT17 HOXC13 MAFF
SMYD4 NUDCD2 NCAPD2 DNAJB13 FAM76A ARHGAP5 PIGB ZNF326 KMT2D CYP2S1 FARP1 MYO5C NME2 ATG9B FTCD FKBP8 EIF4B UBAC2 ARHGEF33 NOL4 SAP30L WDR54 FUCA1 KIAA0513 KCND2
HMOX2 LCN12 DKK3 TBX20 SEMA4B ZNF483 CKLF PARVB NR3C2 CDK8 NAA10 PABPC1 NME5 DLG3 ITGA3 PTCHD4 DDX3X BMPR1B RTTN TRBV4-1 C1orf105 KLK13 KYAT3 LYSMD3 SNX2
AKTIP NRBF2 CCNO DSCC1 CYP51A1 RPL7A ELP1 CKS1B KDM5C CLCN3 FAF2 STK36 CCL17 CALM1 GSK3A PTGFRN ADAD2 SLC30A6 ASNS CHRNB4 TMEM278 RGS12 RHPN2 KRTAP10-2 PSMD12
UBE3D ZNF513 IL6R CDCA2 PLEKHN1 BMP1 ZSWIM4 MCF2L RPP30 LSM14B TSPAN17 GPATCH8 FAM53C ST18 BNC2 ZNF619 NTSR2 ARL14EPL NUDT3 SLFN5 WNK3 ATAT1 DDC SMG5 CHD1L
FOXRED2 PCDH9 ATP5MF-PTCD1 GTPBP1 PSMC1 LAMP2 ACTR10 GHSR ITM2C NTAQ1 PTBP1 PAQR8 LYPD2 PNO1 CRISPLD2 BTBD17 ETAA1 C1orf35 INF2 SLC9A5 SYNRG SF3A2 RNF24 NFS1 MCM4
NPHS1 ZNF705EP IFI27L1 DNAAF6 GLT8D1 TMEM250 MCM3 EIF3A SLC35B4 BRF2 ELOVL3 MARCHF4 BTBD7 SERPINB6 PLEKHG2 SMG1 EIF3E GRK6 AGPAT3 NRN1L IFT56 RAI1 CHCHD4 BRI3BP ABCC5
HLA-DQB2 GNG4 FARP2 TNFRSF11B CD74 SREBF1 B4GALT1 MICAL2 STMN1 METTL25B ETV2 GTF2F2 CLCN1 CLDN12 MVB12A PEDS1-UBE2V1 ADCY6 CTU2 C6orf89 SNAI3 COQ6 NUP133 ASB16 NDUFS8 BSX
IGLV5-37 CD5 BCL2L12 TFG GIT1 RHBDD3 IFT70B BUB1B NPFF IFITM10 DCC RELA RASD2 GEMIN6 LARGE2 PLPP1 FRMD3 BAMBI SIX5 COMMD5 SGK1 RUFY3 PIPOX CCL4L1 ZNF76
TOB1 PLXNB2 BOD1L2 STX1B PIGU DENND2B TRIM40 RPL32 PPP1R14B CLASP1 FAM135A ALOX15 KATNAL2 C17orf67 OSGIN2 HOXB4 ELN CKMT2 SMYD3 ELK1 NBL1 ZW10 TRMU SQSTM1 LCN9
PPP4R3B APOBEC3A SCNN1D SUPT20H TMEM9B NKX6-3 CBX8 CD72 SLC7A9 LAMC3 NR2F1 TXNDC5 FUNDC1 MXD1 CUL5 TMEM272 TRIB3 BAZ2B MNS1 TMEM89 HUS1 APBB2 KLK10 GNA11 DPY19L1
CFAP45 TMEM233 RAB32 RAG1 RIC8B VCF1 PIK3R1 GTPBP2 EPC1 ZNF195 GFER SIDT2 VSIG8 PRRT4 CACNG5 CD164L2 RORC SPRY2 NVL TMEM170B STX16 RRAGB PMS2 TCAIM HSD17B6
POLR2J2 DNER BEND7 TCOF1 MBNL1 SOAT2 ESD PPP1R36 XPO6 GSDMA APOBEC4 GNL2 SOCS2 UBOX5 LY6H ZNF184 LCMT2 ZFAND1 RIOX1 ELAVL2 NAGLU ZNF33A KLHDC7B RAD51C IER3
PRTFDC1 CALCOCO1 SRD5A1 NUP54 SEC23IP HSD17B14 VPS26C RERE UCHL5 RAB13 IRF2BP1 COL24A1 RB1 THSD1 YY1 FADS3 RTCA SLC66A3 IGFBPL1 SERPINB1 ZNF354C GTF2IRD2B MTNR1B ARHGAP19 ENTPD4
RASL10A NICOL1 FILIP1L C9orf50 DCDC2 ZNF532 PDZD11 NKIRAS1 CEP250 STK26 MINDY4 C7orf57 PCNP MACROD2 NTSR1 CDCA3 POLDIP2 FUT8 NAA11 HDGF MOSPD2 PRDX3 TNNC1 PDX1 MAP3K21
GNAI3 ELF1 TMEM62 ZDHHC7 RABL2B GANC KLF6 RTN4RL2 PRDM15 TRBJ1-4 PPME1 G3BP1 C22orf39 GATM FUT4 ANAPC11 JUND P4HA2 RALGAPB NEK3 GDPD3 CYP2W1 PTCHD1 IMPDH1 ANKUB1
NPY1R DDX19A COX8C B4GAT1 AKAP8L PDZD8 TOMM7 NEDD8 ETF1 SYCP2 DCUN1D2 CD9 RPLP2 PLK1 SBK2 MAPKAPK2 SLC2A14 INTS12 USP39 ATP5MJ CTXN1 GLOD4 BNC1 NEGR1 LRRFIP2
ULK4 RASL10B MYRIP GMIP PLD2 POM121C TMEM213 PHF3 OTULIN NDUFB7 SCAMP2 METTL6 PDE6G FAM240C ZNF667 ARFGAP3 APEX1 SEM1 IL17RD CLCN6 UQCRC1 ABCF2 IGSF22 ZNHIT2 SLC12A5
TRIM9 P2RY14 SNX27 NNMT MYO5A SMIM7 DGKG ZNF560 TMEM184B TSPAN12 FAM50B MANEAL DBNDD1 CIC SYT16 E2F3 ASTL KIAA0040 METTL3 SUMO4 OR2T1 BCL7C FOXN4 RARS2 UCN2
PPP1CB LSM12 ADCK5 ADAT1 SHE C1orf232 RGS9 ZNF224 MRPL21 TMEM37 GLCE PTPRA COG5 SPA17 ZNF839 DTD1 GCSH RAB29 ALDOA RNPEP SLC9A3 KANTR EFCAB6 PENK ACKR3
ABTB2 NAGS PIP4P2 MVB12B ATG7 TMEM219 DCUN1D3 PHYKPL GNG7 C7orf25 FOXO3 WIPF2 LMNA ULK1 CRB2 NR2C1 SMPD1 NEUROD1 CHMP4C FAM228A PALLD CAMK2B ABT1 P2RX4 C1S
BICRA DOCK3 SEMA4C HOXB5 MACIR ADAMTS17 PDXDC1 LRRIQ3 SCML4 CNN1 CAPN2 LOC730098 ITPK1 BICDL2 CA8 HACE1 THEMIS2 GML RTN3 RTKN2 ATAD3C SCAF4 POMC PPT1 GARNL3
HYAL3 FGF17 BRPF1 ACACA BPNT2 ADGB MXRA7 SEMA6D MICU3 CCDC121 GALNT14 PGAP3 EEA1 CCDC186 RSU1 CALU SEL1L3 BOP1 PRDM10 NSUN3 ABHD17B FAM227B TBXT SDAD1 NUTM1
TM9SF1 MYL6B H2BC1 EML2 C8orf44 OPN1LW ERI1 H1-4 MMS19 CDK5 SYT6 PIWIL2 ZNF761 MT-ND2 NET1 MSANTD1 REC8 RHOBTB3 RNF217 PADI4 SACM1L CFAP119 DBN1 PDCD2L PDCD4
PSD4 VIRMA LIN28B OLIG1 CTDSPL2 SLAMF6 PSPC1 LMAN2 SLC25A43 CD8A CCDC71 GJC2 PCDHGA8 L3MBTL3 ANK1 RIC8A SEZ6L SATB1 UGGT2 CEP72 MICU2 POLD2 PTPRO MAFK CATSPERT
PDS5A LIPH WDR43 PTPRG SKA1 TRDMT1 ARMC6 CACNA1F CHSY3 UBE2I SDC1 IRX3 GABRD PCSK1N NDUFB2 PPEF1 SLITRK3 SUCLG2 FOXQ1 AKAP5 BCKDHB TSSK3 MAPK14 CYFIP2 SP4
TRMT112 CCDC17 ZFHX4 SLC6A9 CGNL1 IKBKG MMP9 SMAD4 CABCOCO1 HOOK1 BUD31 FTH1 SELENOF HCFC1R1 ZNF843 MTFR1L SCD5 SMAD6 GIN1 PHF14 CCM2L KIF19 DHX37 C2orf68 HERPUD2
ASXL3 AAMDC USP36 ATP5F1B PBX4 HMGCLL1 SIRT3 CREBBP SOCS3 MZT1 ASB3 FANCD2 FAM161A PXDN BRD2 UFM1 POP4 CCT8 TSC22D3 CFAP20DC TOP1MT PLAGL1 TRPT1 MTRF1L TUBA8
PTPRCAP STN1 ARHGAP18 FPGS KIAA0930 UHRF1 NKX3-1 NGF DTD2 EME1 DNAH8 TMEM167B KCNC2 SPRTN RBP4 SLC39A8 ALDH18A1 AKR7L THYN1 ZNF276 MTRNR2L4 PKN3 AARS2 PLPPR2 PDHX
BICD1 SLC44A1 ZNF212 MNT PIGW C11orf96 ANKRD36C ZNF626 TRAF2 POLR3F HADHB KCNH8 MSRA NIPAL1 ZIC4 HAPSTR1 MYC CEP43 RAD21L1 B3GALNT2 CPLANE2 DNAJA2 TNFSF14 MED31 MAGEF1
CEP104 SH3RF2 SHMT2 ZNF789 STOX2 EEF1A2 ZNF580 ELAC2 JPT1 PNN FAM111A ZNF148 MYO5B ZNF585B CHST1 PARD3B OAZ2 TNPO1 NR3C1 BCAP31 PRMT2IP EDARADD TMUB1 DISP3 MOGAT1
CTBS PDCL2 SLC5A5 MR1 LY6E PKDCC DCAF10 ZIC2 ARL11 ZSCAN18 BEX4 FBXO17 TMEM221 ALDH1L1 DPYSL5 M1AP FMC1 MYT1L MTERF1 PPP1R1B FBXO4 CTPS2 NMRK1 NDRG3 ZHX3
HOXD10 ZNF800 MAGOHB MT1M SMAP2 ZNF34 NXNL2 EXOC3L2 DCAF4 IGLV9-49 KIFC1 GNPAT SLC39A6 IFFO2 TUBA3D AMIGO3 C20orf144 STK32B BPIFB6 ANKIB1 VWC2 ZCCHC8 ALG12 IGHV4-34 SLC5A7
OR5BS1 HORMAD2 ZNF318 FASTKD2 PHLDA1 MSN EMP3 DLX3 ADCYAP1 PILRB CACHD1 SLC27A5 SKA2 HEMK2 TRAPPC6B ZNF738 ZNF860 ZNF425 MTM1 SKP1 ANKRD30A ATP6V1E2 SSMEM1 MKNK1 ALPL
ACHE CLEC9A CAPN5 XKR5 MAN2B2 UBE2F-SCLY ARHGEF18 TIRAP MAP2K5 FADS6 TDRD9 IGFBP3 LRATD1 ARX CCDC51 FAM32A CERKL ZPBP PHACTR3 HNRNPA0 ADHFE1 OR10AG1 TMA7 RPN2 TDH
RBMS3 ANKK1 SEC24D LRRC8E DERL1 MPC2 LOC102724159 RGP1 SLC25A53 TP53 MFN1 CSTA C22orf42 ZBTB35 HPS4 BRD3OS RBKS KIRREL3 ADAMTS18 LRP11 OLIG2 CCNA2 PAIP2B NUP210 SLC34A2
UXS1 PRPF40A RGN SACK1B CLN6 TFAM CDH20 ZSWIM2 IFT140 JPT2 PCDHGB1 F2RL3 ETFRF1 FIBP SFT2D2 CCDC144NL ANAPC4 HNRNPUL2-BSCL2 GBGT1 NSUN5 EIF1B NPM2 RPA3 CACNA2D2 EPHA7
HSF5 SMTNL2 PKD2 PXYLP1 TMEM115 DNAH17 SIPA1 SNAPC2 GPSM2 SCARA5 SEL1L2 FAM3A LAIR1 C1QTNF12 FBXL15 PEBP4 HAS3 SZRD1 ATG4A GAS1 MRM1 TAB1 NIBAN2 BORCS8 CDK20
C11orf52 HCN2 KIAA0825 BAIAP2L1 SLC25A22 VSTM2A LCA5L C19orf73 MYO1C COG3 TCEA2 ELOVL4 MT3 CTSW CDON ZNF468 HSPA1L TMEM134 DGKZ RBM27 CDC42SE2 IL2RB PPP3CB DMAC2L ING1
XRCC3 MLST8 CHST13 TAP2 PUM1 IRF7 LRRC57 FAHD2B NAB2 EMID1 LAS1L PCBP1 CAPN10 TNNT1 SELENOH CATSPERG TFRC DDX43 ZER1 RARRES1 CTSA SHPK DNAJB14 ATG4C ZNF260
CLDN3 NPFFR2 PAMR1 GDF7 FNBP4 PSMB3 ICAM1 PI4K2A SNX29 SULT1B1 ZNF788P ELMO2 MRFAP1L1 HAGH MEGF9 TOPORS SCN5A USP27X PEX3 CCDC47 RYR3 MAP4K1 SAMM50 SLC6A4 KIF2C
NXPH3 ARSI RPL11 CYP3A7 COX5A SFTPA2 RAB1A NWD2 ADPRS BASP1 CCSER2 RCE1 PTRHD1 INPP5E FDXACB1 SSPN GSR MRPS26 DDAH1 NHSL3 RIMBP2 KPNA1 LAPTM5 PECR RPEL1
MRPS34 PLPPR3 CFAP52 SLC25A36 MRTFB ALLC ACAD11 SYNDIG1 SH2D3A RRP12 NTRK3 MPP3 MROH5 HDAC6 ZC3H4 ECHDC1 MRPL55 CYP46A1 ZNF575 ZNF292 CEP19 LGMN NUP205 CDC37 PRKAG1
HIP1 CIDEA TRPM5 RELB TCF24 CLCN7 NELFE PCMTD1 SERINC1 ABCG1 CD70 FAM169A ELP6 FGR LEO1 CEP57 CATSPERE SEC61B NFATC2 YBX2 EID1 EIF2S3B RUSF1 DCBLD1 NDEL1
PRODH2 LGALS1 MFAP2 KRTAP22-1 GDAP1L1 MAP3K10 PAGR1 MIS18A CPED1 VPS51 SF3B6 SLC29A1 APC ZNF704 B4GALNT1 TJP2 RAB23 TRIOBP CD79B PADI1 MTNAP1 PSCA SAXO6 ETV4 GOLGA5
NPC2 SAP30 EGFL8 GMPPB PGR EXTL1 MRPS35 ST7 TMEM198 SLA2 CHURC1 LMTK3 CENPC CHTF8 ADAMTS1 ZNF783 MCTP1 ZBTB7A SCGB3A1 GTSE1 RIMS4 TMTC4 ARL3 MOCS2 FAM204A
FBLN1 PCDHGA11 PCF11 CYRIA ZNF333 PDSS2 PRRT1 PEX11G MIA2 RAMAC WFDC2 TMC1 ABHD10 UBLCP1 RPL3 RFC2 CROT HES2 TIAM1 GLB1 USPL1 TMEM59L SNX13 SCO2 GLCCI1
MRPS18A FZD1 VPS37C FOXP3 PRND GATD3 SGMS1 CADM2 TSHZ1 TRPV4 CDIP1 MYO1E HIF3A SCHIP1 MORF4L2 CDC50B LPCAT3 MOK RPL23 METTL2A ARHGEF40 MAP3K15 PCDHGC4 CETN1 BTBD18
HLTF UCK1 PRDM2 ESRRA TMEM268 MTCH2 RHBDD2 CRACR2A CACNG8 TMEM38B PDIA2 PDAP1 SCNN1A PHB1 C19orf33 SDF4 SLC10A7 TXNL4A IQCH LY9 RPP14 TUBB2A SETD7 GRIK3 FERMT1
PHF8 C12orf76 OMG ANKRD36B ADISSP TMEM87B LKAAEAR1 P4HA1 POLR3GL PGRMC2 BRD1 ESR1 TXN BOD1 TMC6 SLC35A4 SOHLH2 DET1 PAXIP1 MRPS33 NR2F2 RAPGEF4 SLC16A3 CDC42BPG TSPAN13
NCMAP C16orf46 BMP6 ZNF440 POMP ABHD12 COX5B THOP1 SFMBT2 ZNF724 DNAAF3 TOM1L1 HMGB2 BAG6 DYNC1I1 CLN5 NPTX2 IPO4 ADCY8 SLC49A3 RPUSD4 TMEM79 MYO9A CSF1R ELMOD1
ASB2 SELPLG DRD4 TIMM21 BLTP3B FGFR3 DUSP10 MOV10L1 ARPIN-AP3S2 CLOCK TBX21 ANKRD34B ARHGEF39 HIPK2 GPR25 EEF2KMT ANTXR1 PSMC6 TSEN15 PIMREG PCDHGC3 NOP56 LGR5 SLC25A26 IREB2
H2BC26 MGA RASSF10 MRPL19 ATF7IP2 GGACT ALX4 CSNK2B CHST15 LRRFIP1 CELSR3 SCGN PIK3CD NDUFA3 ST7L SIGMAR1 SBNO1 DCAF12 IRS4 TSPAN2 TMEM167A RB1CC1 DENND1C IARS1 DYNLRB1
ZNF83 IDH3A GPRIN3 FBXO27 EPHA1 EVPL ERCC5 COBLL1 DGKQ QTMAN DEPTOR KBTBD7 ERLIN2 SOX7 H2BC12 PNPLA4 CD2 MPC1L LCN2 NANP CTNNBIP1 CDK11B PFDN6 PPP6R2 MRPL51
NHLRC4 OSMR CD93 KCNH2 TRIM37 USP37 ZSCAN29 SDC4 CLASRP PLEKHO2 GHDC ZNF471 SMIM13 TTLL1 AP3M2 SERPINE1 MBD3L1 ARHGEF10L OVOL2 RND1 SNRK C1QL2 DNAI1 EXOSC5 TSPAN14
FNTB CXCL6 ERBB3 U2AF2 SH3GLB1 ABR GK3 TACR2 SLC26A5 TRPM6 ZNF609 RHOU PLCD3 TMEM74B TRIM66 AMER1 TESK2 GPR146 IGBP1 NLE1 PSMC3 PFKFB3 ERN1 VPS45 ATF6B
MRPS9 DNAJC24 TERB2 LHFPL4 EDN3 NOL10 PITPNA MPP7 PIK3AP1 SNAPIN GLDN SPATA4 ARHGEF28 CCDC82 SRI STK24 CNOT3 CENPO SFMBT1 RCOR2 RPS23 PCNX3 WFDC3 NPM1 MAMLD1
PLA2G4C RAX WDR33 LMO7 NFKB1 MINPP1 CCNL2 ENTPD7 EXOSC4 ST8SIA4 PPY ALAD UBE2D1 ZNF416 PARP1 LAT2 TMEM256 NHLRC2 ZNF70 LRRC8D ATG14 TMOD1 FRA10AC1 TRIP4 MZT2A
PPAT LHFPL1 ELK4 ZNF28 TPM1 GRIN3B DUOX2 IFT27 CSAD ZNF322 AMDHD1 TESMIN OCLN NAPB RPS5 KIF3B ZFP62 SRRM3 NFKBIA C1GALT1 AVIL CBARP PGLYRP1 KLHDC4 MYADM
NDOR1 FBXO15 PLAC1 CAND1 PCDHA5 PLK2 DRC2 EXOC6B TAOK3 TPRG1 AP2B1 SLC25A31 PFN1 UBE2C NUDCD1 EFNB1 NOPCHAP1 GLB1L NMRK2 UFL1 ABCC4 MARCHF3 ASAP2 TGFB1I1 SLC25A13
NOL7 RNF44 RC3H2 SIPA1L2 TOR2A SIGIRR SLC7A6 YIPF2 JADE2 MLH1 GCK UBXN4 PLAC8 SV2B RPS26 KREMEN2 GZF1 FNDC3B LRFN5 EMILIN1 CHORDC1 CEP192 KCNK9 EZH2 CLSTN3
BLVRA SURF6 FCHO1 KLHL26 RPL28 EIF2AK3 SERF2 CEP83 ZAR1L ZNF669 MYH9 NAALADL2 RNF14 SH2B2 MROH2A EBP PALM3 GLI1 IFT46 ARMC10 ALKBH7 DUSP13B SSX2IP RAB14 GPBP1L1
HAVCR1 CHST7 S100PBP KNTC1 TMEM240 GAB2 MAPK8IP1 PPFIBP1 SACS INO80C ZC3H12A ZNF567 CEP63 ERP44 CA10 GTF2H3 ZFP30 VEZF1 ANKRD33 TNFRSF18 INA BCCIP DNAH10 CAMK1D CES5A
CRIPT CCNG1 FOSL1 SLIT2 TRBV27 TNRC6B ZBTB2 CTNS DXO ATP6V0B SERPING1 VPS13C TRAM2 PRRX1 PRSS35 SOS2 ELOVL2 POLR2L YTHDF3 NKD2 LAX1 ELOF1 GUSB NSG2 POU2AF1
GGT5 CSGALNACT1 ARPP19 ARHGAP15 GDPD4 CDV3 SSBP4 TRAPPC9 PKP1 POU3F1 TRIM36 PAFAH1B3 HMCN1 SUPT4H1 DBNL HSPH1 CCDC180 RNF25 MUC4 C12orf57 PMS1 ABHD6 ZNF277 DIP2C ITIH3
WASF3 THUMPD2 TEX13C MCAM NPHS2 DCP2 ZNF335 EML1 RNF181 SLC66A1 SEC14L2 MGAT1 LDLRAD4 TMSB4Y INPP1 MED14 APOBEC1 LYRM9 CYP2U1 LPCAT1 SLC25A44 ETFDH SMPD4 RTP3 SCNN1G
CFAP46 CAMK2N2 CEP128 DTNB TXNDC15 SYNGR4 GPR37 PSD CIB4 CSNK2A2 FAM218A CRTC1 VPS52 GRAMD1A HR ADD3 SDR39U1 SLC9A8 TOX4 ALDH9A1 CKAP5 PCYOX1 SERPINB13 PPFIA4 LBX1
POGK VPS13A BTRC NGEF C4orf46 STYX TCN2 PNPO ARAP1 ZNF577 H2BC21 FABP6 RBBP7 ECRG4 ZNF8 XDH KICS2 DNM1 NIF3L1 MAP3K13 UPK1A HMGN1 MAP3K12 CC2D1B SMIM10L2B
GTF2E2 KNDC1 ADGRD1 PPP5C ENKUR POLR1E TMED3 COMMD10 SLC5A1 LIN7C AMT MRPS17 PLSCR1 PCDH1 S100A12 RPS6KA5 NCAPG SLC7A2 TRIM58 EEF2 GOLGA2 CCDC85B CERS6 SERAC1 LEPROT
SRP14 RPL27A TMPRSS2 DDX21 SGPL1 HLX CAMSAP2 SCRN3 HSPE1 CREB3 LIMA1 SLC13A5 UBAC1 EXOC5 FLI1 TMEM161B MEGF8 CIBAR2 ITGA4 RASGRP4 TPD52L1 PLAUR NPRL3 CORO2B CEBPE
DHX35 HNRNPR VASP PIGBOS1 MFSD2B IFITM1 TTC22 IGFBP5 SCAF1 MCOLN1 SLK ATP6V1G2-DDX39B SULT1A2 GLB1L3 FAM81A FEN1 LCN15 PLEKHO1 LINC03042 HSPB6 PYM1 RPS27 ELK3 ATP8A2 DENND5A
SOX12 CCL25 SHD SLBP BSND ANKRD29 MPI EGLN2 EIF4E3 GLYATL2 CAPN12 LCK CRISP2 MGAT2 PLOD2 GNL3 IFTAP POC5 WDR41 STAB2 TMEM169 RECQL SH2D4A DGCR6L P2RX7
MEOX2 HLCS HLA-DMB NUDT22 FOXRED1 ADGRL1 ZNF805 TSC1 TENM3 WAC CARD10 CCM2 MTX2 MROH1 RAD17 GPR141 GPS2 SPRY4 MRFAP1 CLVS1 SLC25A25 NGFR C1orf167 TRPC3 NAA35
RNF4 NELL2 SRSF5 SOFU1 PXK UHRF2 ZWINT MAST2 VBP1 FOXN3 GSKIP TRIP6 POLR3H DDX53 CRLF3 WNK1 KAT7 IGLV3-10 RBMX EDEM1 TMEM91 PCDH15 MEST WWP1 NR1I3
PEAK1 PLPP6 ZNF133 CBFA2T3 ATP6V0A2 POLG HS3ST2 CHRNG PTGS2 RWDD2A SLC25A32 DENND5B SOCS6 BSDC1 RASSF8 SPTBN5 MESP2 CYP39A1 CCP110 C10orf53 HOOK3 LRIG2 EXOC1 HHLA2 VPS4A
FAM228B PKDREJ ERLEC1 TDG IRF5 TCHP ASB6 BEND5 DRC9 THOC3 ALDH1A1 SLC35D2 NFE2L1 FOLR2 MED15 GRK2 PRELID3B SAMD13 RAI14 KLF8 IFITM3 SLC71A1 CEP295 ZNF219 MFN2
FBXL16 MAP3K8 TMEM39B CLYBL PISD DBT TRBJ2-6 TLX3 TUFM MEIKIN ISOC2 FARSB OSBPL6 PLEKHG4 C14orf39 SENP5 ZNF576 STMN3 COL5A3 DLG4 APOC3 PTAFR RAB18 PALS1 TGFB1
PDCD2 GTPBP4 PLSCR4 APOBEC3B IDH1 MEIOSIN KRI1 RAVER1 SERPINI1 PLEKHM3 HOPX NPHP4 APBA1 IQGAP1 PAPOLA SIMC1 RNASEH2C TBC1D10C PDRG1 MARCOL WNT7B NLGN2 UBE4B LRRC4B BSPRY
FANK1 CTDSP1 STXBP5L SLC15A4 FANCB MACF1 CT62 SIN3A CDNF RGS7 HOXA7 GPC5 CDK16 PRELID1 FREM3 TIMM22 FXR1 PDCD10 DMRT1 ALDH3A1 NAA15 PAIP2 PRKAR2A CMIP KLHL27
SLC39A13 PRR12 SRM ELP3 PLRG1 AGBL5 PLEKHG5 BPGM SLC39A3 DCAF15 NOL6 MAP4K2 SP5 SLC25A39 SLC45A2 LCAT GADL1 HDDC2 HBQ1 KBTBD13 MTMR3 IMPACT GAS2L3 ACSS3 FBXL13
NANOS1 MBLAC1 AURKA CCDC125 QTGAL WDR35 POLE FAM171A2 CHN1 THOC7 RAB3GAP2 ZDHHC20 TBC1D23 SON SLC37A3 PRKG2 ERGIC1 PTGDS SNRNP70 RSL1D1 ARHGEF19 TRGV8 FUOM HEATR5B CPA1
C12orf42 BATF3 WDR70 HNRNPC RPL15 CACNB4 BLTP3A MYL9 PIP4K2C ERGIC3 ZNF2 COX19 EP400 MORN3 AURKAIP1 P3H4 RGS17 LATS1 ZKSCAN7 FBXO16 INTS11 PAX4 EBF3 RNPC3 ACOT11
PODXL ZBED1 GAL3ST2 CACNA1H PPP1R14A ZRSR2 DRC1 BECN2 JPH3 SLC33A2 ABHD14B ZBTB5 TIGD1 RPP21 RRP7A NDUFA6 CCT5 MYBL1 TSLIG1 INTS10 PRR34 SLC66A2 INTS1 VEZT SRGAP2B
LYRM2 OTUB1 LACC1 NACA PNMA5 ACTN3 PPP2R2C MTCH1 CPNE8 NDUFC2 ASIC2 ASGR2 TRAPPC12 ZBTB43 PSMA5 PITX3 TSNARE1 UBA52 ITFG2 EMP2 SCAF8 REXO2 PDIA5 TULP4 ZNF692
IL17RE RABEP1 PLEC TSKU TRPV2 FLII ZNF215 FRMD1 TSR1 ANHX MYO10 NRG2 TAF5 COL11A2 THTPA TRPC1 CAMLG COG1 SRD5A3 IL9R CARHSP1 CAVIN3 DTX1 ZNF20 MEIS3
ELAPOR2 AGPAT4 ZNF518B NKX3-2 MYO15B SLC1A6 IFT80 SRSF4 GATAD2B KIF26B SIAE GMNC CCT2 GET1 TOPAZ1 SBF2 SLC38A8 ERCC2 ASIC1 NUDT16L1 MRPS16 PPP1R3C TMEM102 IER3IP1 ABHD15
CTNND2 SAMD3 GRID2 ZNRF3 RPS6 NT5DC2 WHRN ARIH2OS TCTN3 ERI3 FAAH TINF2 SMIM14 GALNS ST6GALNAC6 VMA21 ARHGAP21 KIF7 NOP2 NAB1 PLAC9 RSPH9 PLCB4 TSLIG3B DCAF11
ZFP28 IGHD3-9 HK3 MINDY1 OLFM2 ATP8B4 OSGEP PEMT FAHD2A DAB2IP PALS2 FAM120A2P HYLS1 ZNF816 CNOT4 HARBI1 PCNX1 TBC1D19 PNKP EXTL2 HOGA1 HSPB2-C11orf52 C1orf146 APTX GNL3L
RXRA CNOT6 KCNJ3 FOLR1 CACNG6 TMEM94 UPF2 GABRB1 C20orf204 LUC7L3 RASSF3 SEC31A RCOR1 TOMM34 ACTMAP SNRNP35 ADGRD2 GLA CYP2J2 IL11RA ADGRL4 THOC5 SLFN12 ZNF646 TXNIP
ANK3 MAP6 CMTM1 CD300LG MAP7D1 PRRT2 MSRB2 EXT1 C2orf92 DBP SORCS1 C1D CEP120 ST8SIA6 PLXNB3 KIF13A STX3 FAAP24 THAP5 KRABD2 TNFAIP2 MOGS GALNT2 C5AR1 NXT2
MDH1 TMEM117 APOBEC3G TASOR2 ZNF808 ODAD2 CABIN1 SGTB POLR3B NT5C3B GABRP DUT JCAD TAF10 MTFR2 CASP2 NCK2 NUDT16 NPTX1 SEC14L1 MTRNR2L13 ZNF44 KIF5C DHTKD1 USP12
LRCH3 BRINP2 KCNQ1 ARPC1B ATF5 ZNF596 RASIP1 CEACAM19 MAP2 WRNIP1 ZNF75D R3HDM4 RPS7 GRAMD2B PEX10 HSD17B4 FAM168A NKAIN4 SEC23A DNAJC8 LPAR5 AGAP6 YARS1 PRPF8 DFFB
KIF16B ANGEL1 MYEOV RETN POMT1 AQP4 ADA NALCN HDAC5 LRRC43 PRSS50 SACK1F SLC9C1 ZFP14 CIAPIN1 ZNF543 KIF5B MAMSTR POLR3E AHCYL1 SYT11 AKIRIN2 C8G GPR108 B4GALT7
CLIC5 GET3 CFP IRAG2 NFRKB MICOS10 CHMP1B MAN2C1 SLC27A4 FPR2 OSTM1 SCN8A C9 OR6P1 SNX19 TYW3 NLK PMAIP1 FOXI1 RAB27B FAM110C CCDC61 EVI5 KCNC3 ACKR2
AEBP1 SLC39A11 KIF3C CHUK EPB41L1 MGP OPN3 NARF EMX1 P4HB CFAP68 AZIN1 NEK10 SLC14A1 ARPP21 GPR75 TMEM185A PKP3 GRIN2A KLLN LHX3 PPFIBP2 C1orf216 FOXO1 FAM24B
PSIP1 GOLGB1 MPRIP TADA2B TLX1 TOMM40 YARS2 DRC8 NUDT19 MANF MPPED1 FAM76B ZNF540 CASK IDNK PRR9 RFESD MYO1H BIRC3 HDIP1 SYT3 PUS10 CCDC175 RAB41 PTGR2
NDST1 TMEM14A MOAP1 MCM3AP PHC1 RPL10 H2AX GJD3 DNAJC5 PABPC4L GPAT4 PMP22 MLLT1 FHL3 TADA1 HNF1A PLEKHG4B SMAD3 CARD8 H3-5 MIPEP WASL TRIM46 MYH13 CHMP1A
MKX PAG1 CA12 KCTD12 DAPK1 TEX15 TTC24 DOLK RFTN1 PIAS4 FXYD2 SETDB2 LRRC63 ASH1L PM20D2 EIF4EBP2 ZNF317 EFCAB12 IL17REL PHYHIP CFLAR TRBV7-4 AKR1C1 ZNF622 IL1A
DDX41 EFCAB5 FAIM2 ACD ICMT RANBP9 GPR142 CUEDC2 PRCD DLEU7 SLC4A10 BBLN RFX8 ANKRD24 UBB TRGJP1 PPIF DEXI NFKB2 BORCS7 TMEM131 ZNF19
